IRS1 (Homo sapiens): relations recorded in MSigDB transcription factor motif sets

IRS1 has its expression controlled by ATP12A; FOXA1; FOXJ1; FOXO4; GTF2A1; GTF2A2; GTF3A; HOXA9; IL10; MAZ; MEF2A; MEIS1; NF1; PAX4; PCBP1; SMAD4; SP3; TGIF1; ZEB1.